Organism: Candida albicans SC5314
Source: Gene Ontology annotations
Aspect: molecular function
Evidence codes: IEA electronic annotation

Genes annotated directly (1):
- LHP1 (Lhp1p): enables, IEA

GO term: RNA folding chaperone
Binding to an RNA or an RNA-containing complex to assist the folding process.
Identifier: GO:0140691
Parent terms: is a molecular_function
